Organism: Mus musculus
Source: miEAA, miRWalk GO mature

microRNAs (7):
mmu-miR-362-5p, mmu-miR-340-5p, mmu-miR-34b-5p, mmu-miR-190a-5p, mmu-miR-9-5p, mmu-miR-19b-3p, mmu-miR-149-5p

microRNA set: GO0032940 secretion by cell
